Organism: Homo sapiens
Source: miEAA, miRTarBase mature

microRNAs (2):
- hsa-miR-320a-3p
- hsa-miR-744-5p

microRNA set: ZNF155
